beta-mannosidase activity
Xenopus tropicalis, Gene Ontology annotations

Catalysis of the hydrolysis of terminal, non-reducing beta-D-mannose residues in beta-D-mannosides.

Identifier: GO:0004567
Parent terms: is a mannosidase activity
Aspect: molecular function
Evidence codes: IBA biological aspect of ancestor; IEA electronic annotation

Genes annotated directly (1):
- manba (mannosidase, beta A, lysosomal): enables, IEA; IBA
